Organism: Mus musculus
Source: Mouse Genome Informatics, Mammalian Phenotype annotations of single-gene genotypes

Genes whose perturbation gives this phenotype (1):
- Sema3c (sema domain, immunoglobulin domain (Ig), short basic domain, secreted, (semaphorin) 3C): Sema3c<L605P>/Sema3c<L605P> PMID:15548583

Further genes annotated to more specific terms (200):
Tpcn2, Fat1, Gnpat, Hbs1l, Frmd4b, Tulp1, Hs2st1, rgsc1820, Hps5, Fuz, Adam9, Pou1f1, Stra6, Mab21l1, Unc119, Eddm3b, Lrp5, Fshr, Abcb5, Ppt2, Ap3b1, tmgc29, Pdgfc, Slc4a5, Rpgr,
Slc45a2, Bloc1s5, Ccr2, Bloc1s6, Nrl, Slc9a8, S1pr2, Rab27a, Trappc6a, Serpinc1, Clcn7, Bmp7, Atp8a2, tmgc23, Rbp1, Ndp, Kdm8, Myo7a, Bloc1s3, Cln8, Prpf31, Vps33a, Ednrb, Rpe65, tmgc22,
Vldlr, Cd46, Hps1, Apoe, Map3k1, Oat, Alms1, Efemp1, Crx, Atf6, Ap3d1, Naglu, Kit, Ctnna1, Bloc1s1, Kat14, Tmem135, Saxo6, Vsx2, Epb41l1, Prcd, Abca4, Mfrp, Phactr4, Gt(ROSA)26Sor,
Dph1, Hps6, Arhgap35, Cal7, Hsf4, rdp, Rab28, Crb1, Tmem161b, Otx2, Mertk, gpg2, Ldlr, Smoc1, Prpf8, Trip13, Tbc1d32, Gas1, Hps3, uwl, Supt20, Tfap2a, Trpm3, Fam151b, Pdgfb,
Hps4, Clcn2, Col18a1, Prkcq, Cyp4v3, gpg3, Adamtsl4, Tyrp1, Best1, conls, Msx2, Rho, Prph2, Spns2, Bbs4, Pitx3, Prpf3, Rs1, Rgsc1755, Prom1, Mab21l2, Cdkn1b, Sars1, Med1, Ccdc28a,
gpg4, Cep290, Foxc2, Ccl2, Aasdhppt, Mitf, Dapl1, Tmem98, Pax2, Ppargc1a, Mfsd2a, Serpinf1, Lmo7, Cngb1, Dcc, ge, Ece1, Tlr4, Fas, Sema4a, Pcare, Csnk2a1, C1qtnf5, Pmel, Slc38a8,
Msi1, Rbp4, Pknox1, Nmnat1, Cfh, Kitl, Nf1, Sod2, Casp3, Ncoa6, Cdk20, Timp3, Gpnmb, Oca2, Porcn, Nphp4, Gpr143, Mcph1, m9Anu, Chm, Bloc1s4, Elovl4, Lca5, Rab38, Bace2,
Dtnbp1, Pdpk1, wuf, baln2, Kxd1, chtl, Ube3d, Bloc1s2, Pax6, Lyst, Tub, Dct, skc22, Slc26a4, Cerkl, Pitx2, Foxc1, Hgf, skc23, Tyr, tmgc25, Arhgap25, Slc24a5, Ctns, Abi2

Phenotype: abnormal extracutaneous pigmentation
anomaly in the coloration of organs and tissues excluding the integument due to changes in the amount, shape, or distribution of cells producing pigment
Identifier: MP:0009389
Parent terms: is a pigmentation phenotype
Child terms with annotated genes: abnormal eye pigmentation (194); abnormal Harderian gland pigmentation (3); abnormal otic pigmentation (10)
